voxelotor
Homo sapiens, DrugCentral

Targets (4):
- CYP2C8 (cytochrome P450 family 2 subfamily C member 8): inhibitor; pIC50 5.1; enzyme
- CYP2C9 (cytochrome P450 family 2 subfamily C member 9): inhibitor; pIC50 5.07; enzyme
- CYP3A4 (cytochrome P450 family 3 subfamily A member 4): inhibitor; pIC50 4.9; enzyme
- HBA1 (hemoglobin subunit alpha 1): inhibitor; mechanism of action; pEC50 5.09; transporter
